# embryonic foregut

Organism: Drosophila melanogaster
Source: FlyBase phenotype annotations (phenotypic class, or the anatomical structure affected)

Foregut of the embryo.

Genes whose perturbation gives this phenotype (6):
- drm (drumstick): drm<unspecified> PMID:14568103
- lin (lines): lin<unspecified> PMID:12117814; lin<unspecified> PMID:14568103
- vnd (ventral nervous system defective): vnd<6> PMID:17038518
- Inx2 (Innexin 2): Inx2<G0016> PMID:15047872
- loco (locomotion defects): loco<371> PMID:11731228
- Syx1A (Syntaxin 1A): Syx1A<Δ229> PMID:11717347

Further genes annotated to more specific terms (3):
mam, N, zip

Identifier: FBbt:00005606
Parent terms: is a foregut; is a anterior ectoderm derivative; part of presumptive embryonic/larval digestive system
Child terms with annotated genes: embryonic esophagus (1); embryonic hypopharynx (2)
